# Intraventricular Hemorrhage

Organism: Rattus norvegicus
Source: Rat Genome Database disease ontology annotations
Evidence codes: IEP expression pattern; ISO sequence orthology

Bleeding into the ventricular system of the brain.

Genes annotated directly (9):
- Ap1s1 (adaptor related protein complex 1 subunit sigma 1): ISO from ClinVar PMID:19057675
- Bace1 (beta-secretase 1): IEP PMID:30028260
- Col4a1 (collagen type IV alpha 1 chain): ISO from ClinVar PMID:16598045
- Cul4b (cullin 4B): ISO from ClinVar PMID:25741868
- F2 (coagulation factor II, thrombin): ISO from ClinVar PMID:20301327
- Gabrb3 (gamma-aminobutyric acid type A receptor subunit beta 3): ISO from ClinVar PMID:25741868
- Il6 (interleukin 6): ISO PMID:22906886
- Qars1 (glutaminyl-tRNA synthetase 1): ISO from ClinVar PMID:28492532
- Tcf4 (transcription factor 4): ISO from ClinVar PMID:16199547

Further genes annotated to more specific terms (4):
- Cnot1 (CCR4-NOT transcription complex, subunit 1)
- Gsn (gelsolin)
- Sema6b (semaphorin 6B)
- Zfp292 (zinc finger protein 292)

Identifier: DOID:9001585
Synonyms: intraventricular bleeding; IVH; ventricular hemorrhage
Parent terms: is a Cerebral Hemorrhage
Child terms with annotated genes: Preterm Intraventricular Hemorrhage (4)
